Organism: Mus musculus
Source: miEAA, miRTarBase mature

microRNAs (1):
mmu-miR-302a-3p

microRNA set: Lats2
